atrioventricular node development (GO:0003162)
Homo sapiens, miEAA, GO Annotations indirect mature

microRNAs (282):
hsa-let-7b-5p, hsa-let-7c-5p, hsa-miR-1-3p, hsa-miR-106a-3p, hsa-miR-106a-5p, hsa-miR-106b-5p, hsa-miR-107, hsa-miR-10b-3p, hsa-miR-1179, hsa-miR-1183, hsa-miR-1200, hsa-miR-1229-3p, hsa-miR-1237-3p, hsa-miR-124-3p, hsa-miR-1248, hsa-miR-1249-5p, hsa-miR-1253, hsa-miR-1271-5p, hsa-miR-128-3p, hsa-miR-1295b-5p, hsa-miR-1304-3p, hsa-miR-1307-3p, hsa-miR-130b-5p, hsa-miR-1321, hsa-miR-135a-5p,
hsa-miR-135b-5p, hsa-miR-140-5p, hsa-miR-141-3p, hsa-miR-1468-3p, hsa-miR-146a-5p, hsa-miR-149-3p, hsa-miR-1538, hsa-miR-154-5p, hsa-miR-155-5p, hsa-miR-15a-5p, hsa-miR-15b-5p, hsa-miR-16-5p, hsa-miR-17-5p, hsa-miR-181a-5p, hsa-miR-181b-5p, hsa-miR-181c-5p, hsa-miR-182-5p, hsa-miR-1825, hsa-miR-183-5p, hsa-miR-185-5p, hsa-miR-1908-5p, hsa-miR-191-5p, hsa-miR-1912-3p, hsa-miR-1915-3p, hsa-miR-195-5p,
hsa-miR-196a-5p, hsa-miR-196b-5p, hsa-miR-197-3p, hsa-miR-199a-5p, hsa-miR-199b-5p, hsa-miR-200a-3p, hsa-miR-200b-3p, hsa-miR-200c-3p, hsa-miR-203a-3p, hsa-miR-205-5p, hsa-miR-2054, hsa-miR-20a-5p, hsa-miR-20b-5p, hsa-miR-210-5p, hsa-miR-2115-3p, hsa-miR-23b-3p, hsa-miR-24-3p, hsa-miR-25-3p, hsa-miR-26a-5p, hsa-miR-26b-5p, hsa-miR-27b-3p, hsa-miR-29b-1-5p, hsa-miR-29b-3p, hsa-miR-302a-3p, hsa-miR-302b-3p,
hsa-miR-302b-5p, hsa-miR-302c-3p, hsa-miR-302d-3p, hsa-miR-302d-5p, hsa-miR-302e, hsa-miR-3074-5p, hsa-miR-30a-3p, hsa-miR-30d-3p, hsa-miR-30e-3p, hsa-miR-3124-3p, hsa-miR-3127-3p, hsa-miR-3150b-3p, hsa-miR-3173-3p, hsa-miR-3175, hsa-miR-3180-5p, hsa-miR-3185, hsa-miR-3189-5p, hsa-miR-32-5p, hsa-miR-324-5p, hsa-miR-326, hsa-miR-331-5p, hsa-miR-338-3p, hsa-miR-34a-5p, hsa-miR-3609, hsa-miR-3620-3p,
hsa-miR-3622b-5p, hsa-miR-363-3p, hsa-miR-367-3p, hsa-miR-372-3p, hsa-miR-373-3p, hsa-miR-375-3p, hsa-miR-378a-5p, hsa-miR-383-3p, hsa-miR-383-5p, hsa-miR-3927-3p, hsa-miR-3942-3p, hsa-miR-424-5p, hsa-miR-425-3p, hsa-miR-4273, hsa-miR-4274, hsa-miR-4284, hsa-miR-429, hsa-miR-4291, hsa-miR-4293, hsa-miR-4306, hsa-miR-4310, hsa-miR-4323, hsa-miR-4324, hsa-miR-4325, hsa-miR-4434,
hsa-miR-4493, hsa-miR-4510, hsa-miR-4516, hsa-miR-4520-2-3p, hsa-miR-4520-3p, hsa-miR-4529-3p, hsa-miR-4530, hsa-miR-4531, hsa-miR-4638-5p, hsa-miR-4639-3p, hsa-miR-4644, hsa-miR-4684-3p, hsa-miR-4698, hsa-miR-4699-5p, hsa-miR-4716-3p, hsa-miR-4720-3p, hsa-miR-4723-5p, hsa-miR-4726-3p, hsa-miR-4728-5p, hsa-miR-4739, hsa-miR-4745-3p, hsa-miR-4747-3p, hsa-miR-4747-5p, hsa-miR-4749-3p, hsa-miR-4753-3p,
hsa-miR-4756-5p, hsa-miR-4768-5p, hsa-miR-4772-3p, hsa-miR-4772-5p, hsa-miR-4784, hsa-miR-4794, hsa-miR-4796-3p, hsa-miR-4800-3p, hsa-miR-4802-3p, hsa-miR-497-5p, hsa-miR-5001-3p, hsa-miR-5003-3p, hsa-miR-5100, hsa-miR-515-5p, hsa-miR-5196-5p, hsa-miR-519a-3p, hsa-miR-519b-3p, hsa-miR-519c-3p, hsa-miR-519d-3p, hsa-miR-519d-5p, hsa-miR-519e-5p, hsa-miR-520a-3p, hsa-miR-520b-3p, hsa-miR-520c-3p, hsa-miR-520d-3p,
hsa-miR-520e-3p, hsa-miR-526b-3p, hsa-miR-526b-5p, hsa-miR-543, hsa-miR-544b, hsa-miR-548ah-5p, hsa-miR-548aj-5p, hsa-miR-548ao-5p, hsa-miR-548aw, hsa-miR-548ax, hsa-miR-548f-5p, hsa-miR-548g-5p, hsa-miR-548x-5p, hsa-miR-555, hsa-miR-5589-3p, hsa-miR-564, hsa-miR-568, hsa-miR-5693, hsa-miR-5695, hsa-miR-5698, hsa-miR-5701, hsa-miR-5703, hsa-miR-603, hsa-miR-6076, hsa-miR-6077,
hsa-miR-6126, hsa-miR-6127, hsa-miR-6129, hsa-miR-6130, hsa-miR-6133, hsa-miR-615-3p, hsa-miR-6509-5p, hsa-miR-6511a-3p, hsa-miR-6511b-3p, hsa-miR-6512-3p, hsa-miR-663a, hsa-miR-664a-5p, hsa-miR-6720-5p, hsa-miR-6731-5p, hsa-miR-6739-3p, hsa-miR-6741-3p, hsa-miR-6746-5p, hsa-miR-6756-3p, hsa-miR-6757-3p, hsa-miR-6758-5p, hsa-miR-6760-5p, hsa-miR-6761-5p, hsa-miR-6764-5p, hsa-miR-6770-5p, hsa-miR-6771-5p,
hsa-miR-6778-3p, hsa-miR-6784-3p, hsa-miR-6785-5p, hsa-miR-6787-5p, hsa-miR-6791-3p, hsa-miR-6794-3p, hsa-miR-6794-5p, hsa-miR-6797-3p, hsa-miR-6797-5p, hsa-miR-6809-3p, hsa-miR-6820-5p, hsa-miR-6829-3p, hsa-miR-6831-5p, hsa-miR-6833-3p, hsa-miR-6836-3p, hsa-miR-6838-5p, hsa-miR-6840-3p, hsa-miR-6849-3p, hsa-miR-6856-5p, hsa-miR-6862-3p, hsa-miR-6865-3p, hsa-miR-6868-3p, hsa-miR-6870-5p, hsa-miR-6873-5p, hsa-miR-6881-5p,
hsa-miR-6883-5p, hsa-miR-6890-3p, hsa-miR-6891-5p, hsa-miR-7-5p, hsa-miR-7111-5p, hsa-miR-7152-5p, hsa-miR-7156-5p, hsa-miR-7157-5p, hsa-miR-744-3p, hsa-miR-744-5p, hsa-miR-765, hsa-miR-7703, hsa-miR-7850-5p, hsa-miR-7977, hsa-miR-8063, hsa-miR-8085, hsa-miR-8485, hsa-miR-889-5p, hsa-miR-891a-3p, hsa-miR-891a-5p, hsa-miR-891b, hsa-miR-892b, hsa-miR-9-3p, hsa-miR-9-5p, hsa-miR-92a-3p,
hsa-miR-92b-3p, hsa-miR-93-5p, hsa-miR-942-3p, hsa-miR-943, hsa-miR-944, hsa-miR-96-5p, hsa-miR-98-5p
